# guanosine-diphosphatase activity (GO:0004382)

Organism: Caenorhabditis elegans
Source: WormEnrichr library Coexpression Predicted GO Molecular Function 2018
Set type: genes predicted for the term from their co-expression with genes already linked to it

Genes (176):
cept-1 fat-2 cest-1.1 fard-1 mop-25.1 acox-1.4 slcf-1 acl-12 cyp-34A8 elo-1 cgt-2 bcat-1 nhx-9 lgmn-1 dhcr-24 K12H4.7 asp-2 alh-11 pph-5 cpr-6 B0303.11 ech-5 ech-1.2 elo-6 bli-3
spl-1 mrp-5 dyci-1 gldc-1 kdin-1 gcp-2.1 F13H10.3 pck-2 dhgd-1 ugt-41 pgp-11 got-2.2 famk-1 eppl-1 asp-4 pbo-4 ugt-21 C31H5.6 ced-7 ugt-6 F19C7.2 R08F11.1 gfm-1 amt-4 app-1
fce-1 ostb-1 T16G12.1 tdo-2 hyl-2 pcp-1 cgt-3 ola-1 Y32F6A.4 ppk-3 csq-1 ugt-17 F11F1.1 R07E3.1 acaa-2 pcp-3 gta-1 Y32F6A.5 alh-3 haf-9 fbxl-3 fshr-1 asp-5 fat-5 gly-8
dhod-1 ctsa-3.1 nstp-2 F35C8.5 cyp-34A9 coq-8 ugt-12 T02G5.7 ipgm-1 vha-16 pgp-3 mig-23 B0395.3 pst-1 pam-1 ugt-66 kcc-1 F32H5.1 gcst-1 pdi-3 mct-3 pcp-2 elo-2 spl-3 rme-1
srp-7 cpz-2 misc-1 cpt-2 tba-4 mrp-3 vha-6 vps-41 aco-2 ugt-44 cyp-34A5 ges-1 gpdh-2 abhd-3.2 inx-16 zipt-2.1 haf-3 gly-3 nmrk-1 eelo-2 ribo-1 hpo-13 haf-4 dhs-3 gly-5
C26B9.5 fars-1 ZK632.4 aat-4 argn-1 imp-2 vha-4 fat-4 eif-3.C exc-15 ugt-1 ugt-19 sek-4 cyp-35A2 itr-1 cest-1.2 cyp-33C9 tpi-1 catp-3 oatr-1 elo-3 F56F10.1 ugt-58 pmt-2 glna-1
hmit-1.3 ctsa-2 ctsa-1.1 T26C5.3 bli-4 AC3.5 glt-1 nas-37 Y7A5A.1 cyp-33C7 pept-3 nduf-9 gly-4 fat-6 gba-1 alh-9 C14H10.3 ugt-62 acox-1.6 hmgr-1 acox-1.2 slc-36.2 eif-2A F26H9.5 mogs-1
tufm-2
